# GO0052846 inositol 1 5 bisdiphosphate 2 3 4 6 tetrakisphosphate 1 diphosphatase activity

Organism: Homo sapiens
Source: miEAA, miRWalk GO mature

microRNAs (5):
hsa-let-7a-5p, hsa-let-7f-5p, hsa-miR-16-5p, hsa-miR-30c-5p, hsa-miR-766-3p
